MSpaap
Caenorhabditis elegans, Alliance of Genome Resources curated wild-type expression

embryonic cell

Identifier: WBbt:0005878
Parent terms: is a embryonic cell

Genes expressed here (6):
- egl-18 (Putative transcription factor egl-18): (Nematoda Life Stage, in situ reporter) PMID:11532911
- egl-43 (Zinc finger protein egl-43): (Nematoda Life Stage, in situ reporter) PMID:24039608
- elt-6 (Transcription factor elt-6): (Nematoda Life Stage, in situ reporter) PMID:11532911
- hlh-2 (Helix-loop-helix protein hlh-2): (Nematoda Life Stage, immunohistochemistry) PMID:9187144
- med-1 (GATA-type domain-containing protein): (Nematoda Life Stage, in situ reporter) PMID:11463373
- pha-4 (Defective pharyngeal development protein 4): (Nematoda Life Stage, immunohistochemistry) PMID:9649499
